GO term: hydrolase activity, acting on carbon-nitrogen (but not peptide) bonds, in cyclic amides
Species: Dictyostelium discoideum
Database: Gene Ontology annotations
Description: Catalysis of the hydrolysis of any non-peptide carbon-nitrogen bond in a cyclic amide.
Identifier: GO:0016812
Parent terms: is a hydrolase activity, acting on carbon-nitrogen (but not peptide) bonds
Child terms with annotated genes: allantoinase activity (2); dihydroorotase activity (1); dihydropyrimidinase activity (1); beta-lactamase activity (1); 5-oxoprolinase (ATP-hydrolyzing) activity (1); hydroxyisourate hydrolase activity (1); imidazolonepropionase activity (1)
Aspect: molecular function
Evidence codes: IEA electronic annotation

Genes annotated directly: enables, IEA (5):
- allB1 (hypothetical protein)
- allB2 (hypothetical protein)
- amdhd1 (amidohydrolase domain containing protein 1)
- pyd2 (pyrimidine hydrase)
- pyr1-3 (aspartate carbamoyltransferase)

Further genes annotated to more specific terms (3):
oplah, DDB_G0267848, DDB_G0286691
